MYBL2 (MYB proto-oncogene like 2)
Homo sapiens, ChEA3 tissue library, fibroblast

Content: genes co-expressed with the factor in samples of this tissue

Co-expressed genes (300):
MCM2, MCM7, LIG1, POLD1, SSRP1, LMNB1, E2F1, TCOF1, MCM4, RECQL4, CDCA5, MCM5, LMNB2, MCM3, FANCI, POLE, FANCA, NCAPD2, RPS6KA1, TIMELESS, ESPL1, PKN3, FEN1, XRCC3, CHTF18,
KIFC1, ILF3, JPT2, NONO, ORC1, STOX1, NCAPG2, SMC1A, PKMYT1, DHFR, HNRNPAB, TMPO, MDC1, POLA1, CDT1, CHAF1A, DDX11, TRAP1, CDC25A, KIF22, INCENP, PPM1G, TACC3, ASF1B, DEK,
CDC45, NEMP1, EXO1, NCAPH, TRIP13, TICRR, PARP1, DNMT1, SNRPB, NCAPD3, PTBP1, SNRNP200, MTHFD1, ENO1, ALYREF, CDK2, FANCG, RRP1B, TROAP, AURKB, RPA1, TEDC2, RFWD3, NSD2, TRIM28,
CEP85, SPAG5, CCHCR1, CENPO, CCT5, DCAF15, TCF19, KIF4A, CEP72, KHDRBS1, SNRPA, SUPT16H, HASPIN, KHSRP, SMARCD1, NSUN2, CDCA7, SUV39H1, UHRF1, HNRNPM, PCNA, HNRNPA1, PRPF19, MCM6, NUP205,
ANP32A, MCM10, SRRT, RP11-22B23.1, HNRNPL, THOP1, NUP188, FKBP4, TPX2, C1QL4, PELP1, GRK6, H1-0, STIP1, RNASEH2A, AHCY, CSE1L, TOPBP1, FBL, CEP131, NUP153, UBA2, TUBA1B, MPP2, DDX39B,
CCNF, TOP3A, DTL, ARRB2, CAD, U2AF2, SMIM45, RFC5, HMGB2, NUCKS1, WDR62, MSH2, PASK, MYO19, TTI1, FOXM1, SPINDOC, KIF2C, SENP3, TOP2A, RCC2, CLPTM1L, TUBB, RACGAP1, HDGF,
RPL4, TAF4, NUCLEOLIN, KIF18B, SF3B3, H1-10, QSOX2, EFTUD2, UNG, TONSL, LSM14B, GINS1, RANBP1, RPS2, PRC1, PLK1, TK1, PRRC2A, SF3A1, KIF11, NOLC1, MSH6, HNRNPUL1, KNTC1, LAS1L,
RBM38, DIAPH1, TELO2, USP1, DHX37, XPO1, RPL7A, GTSE1, TOMM40, SERBP1, MCIDAS, HDAC1, DROSHA, HSPD1, SF1, H2AX, SACK1D, RBBP7, RTEL1, CDC6, MCMBP, EIF3B, RFC4, KLHL23, PLCG1,
BUB1B, CDCA7L, XRCC6, XPO5, MAPRE1, RBM10, DIDO1, CLUH, NASP, RPL24, BCL2L12, SF3A2, SRSF1, RRM1, SLC25A10, EZH2, RAC3, TRAIP, WBP11, ERCC6L, SAPCD2, WDR5, CBX1, DEPDC1B, POLA2,
HNRNPU, CPSF7, NUP62, WDR76, AK2, RRP1, CDC7, LRRC45, PGAM5, PAICS, NUP210, HNRNPA3, RAP1GAP2, MKI67, BLM, FUS, SRSF9, NUP155, TYMS, RRM2, TTLL12, CLN6, DDX12P, HAUS6, CTPS1,
CCT6A, PSIP1, PHGDH, SMARCA4, CKAP5, LRPPRC, PRPF8, SAFB, FIGNL1, PRMT1, MTA1, CENPI, HIRIP3, HSP90AB1, DDX23, HNRNPA2B1, PA2G4, PSMD3, PES1, CENPH, WWC1, ATAD2, MAZ, DYNC2I2, SLC7A5,
TWNK, NOC2L, RPS7, MTA2, CPVL, TEX19, MELK, NDOR1, HNRNPD, TPD52, AXIN1, PTPRF, GEMIN4, SART1, ZBTB12, H2AZ2, HNRNPK, BUB1, RP11-364B14.3, DNAJC9, YBX1, RAD51AP1, ATXN2L, KIF15, NPM3
